Phenotype: abnormal smooth muscle morphology
Species: Mus musculus
Database: Mouse Genome Informatics, Mammalian Phenotype annotations of single-gene genotypes
Description: any structural anomaly of any of the unstriated muscle fibers of the internal organs, blood vessels, hair follicles, etc.
Identifier: MP:0000767
Parent terms: is a abnormal muscle morphology
Child terms with annotated genes: abnormal tracheal smooth muscle morphology (3); abnormal esophageal smooth muscle morphology (5); abnormal intraocular muscle morphology (1); abnormal vascular smooth muscle morphology (79); abnormal intestinal smooth muscle morphology (6); abnormal internal anal sphincter morphology (2); abnormal pyloric sphincter morphology (5); abnormal lymphatic vessel smooth muscle morphology (2); abnormal arrector pilli muscle morphology (1); abnormal stomach muscularis externa morphology (3); abnormal urinary bladder detrusor smooth muscle morphology (6); abnormal gallbladder smooth muscle morphology (2)

Genes whose perturbation gives this phenotype (12):
- Tiparp (TCDD-inducible poly(ADP-ribose) polymerase): Tiparp<Gt(ROSA)79Sor>/Tiparp<Gt(ROSA)79Sor> PMID:17143286
- hle: hle/hle PMID:19614604
- Sgpl1 (sphingosine phosphate lyase 1): Sgpl1<Gt(ROSA)78Sor>/Sgpl1<Gt(ROSA)78Sor> PMID:17143286
- Zfp950 (zinc finger protein 950): Zfp950<Gt(ROSA)76Sor>/Zfp950<Gt(ROSA)76Sor> PMID:17143286
- Arid5b (AT-rich interaction domain 5B): Arid5b<Gt(ROSA)75Sor>/Arid5b<Gt(ROSA)75Sor> PMID:17143286
- hph1 (hyperphenylalaninemia 1): hph1/hph1 PMID:15144277
- Shh (sonic hedgehog signaling molecule): Shh<tm1Amc>/Shh<tm1Amc> PMID:10821773
- Hoxd12 (homeobox D12): Hoxd12<tm2Ddu>/Hoxd12<tm2Ddu> PMID:8787740
- Ihh (Indian hedgehog): Ihh<tm1Amc>/Ihh<tm1Amc> PMID:10821773
- Hoxd13 (homeobox D13): Hoxd13<tm1Ddu>/Hoxd13<tm1Ddu> PMID:8787740
- Kl (klotho): Kl<m1Anu>/Kl<m1Anu>
- Des (desmin): Des<tm1Cap>/Des<tm1Cap> PMID:8794866

Further genes annotated to more specific terms (104):
- Thbs1 (thrombospondin 1)
- Nrp1 (neuropilin 1)
- Cavin1 (caveolae associated 1)
- Plxnd1 (plexin D1)
- Hoxc4 (homeobox C4)
- Ocln (occludin)
- Col19a1 (collagen, type XIX, alpha 1)
- Npr2 (natriuretic peptide receptor 2)
- Gpr4 (G protein-coupled receptor 4)
- Sox17 (SRY (sex determining region Y)-box 17)
- Notum (notum palmitoleoyl-protein carboxylesterase)
- Enpp1 (ectonucleotide pyrophosphatase/phosphodiesterase 1)
- Eln (elastin)
- Ptprj (protein tyrosine phosphatase receptor type J)
- Tmem204 (transmembrane protein 204)
- Tgfbr1 (transforming growth factor, beta receptor I)
- Fn1 (fibronectin 1)
- Agt (angiotensinogen)
- Sgcb (sarcoglycan, beta (dystrophin-associated glycoprotein))
- Eng (endoglin)
- Plod1 (procollagen-lysine, 2-oxoglutarate 5-dioxygenase 1)
- Itga7 (integrin alpha 7)
- Cacnb3 (calcium channel, voltage-dependent, beta 3 subunit)
- Prkg1 (protein kinase, cGMP-dependent, type I)
- Ankrd17 (ankyrin repeat domain 17)
- Htr2a (5-hydroxytryptamine (serotonin) receptor 2A)
- Shc1 (src homology 2 domain-containing transforming protein C1)
- Rad18 (RAD18 E3 ubiquitin protein ligase)
- Ramp2 (receptor (calcitonin) activity modifying protein 2)
- Nos1 (nitric oxide synthase 1, neuronal)
- Pros1 (protein S (alpha))
- Notch3 (notch 3)
- Stk11 (serine/threonine kinase 11)
- Crk (Crk proto-oncogene, adaptor protein)
- Bmal1 (basic helix-loop-helix ARNT like 1)
- Mapk7 (mitogen-activated protein kinase 7)
- Inpp5d (inositol polyphosphate-5-phosphatase D)
- Slc3a1 (solute carrier family 3, member 1)
- Ahr (aryl-hydrocarbon receptor)
- Vav2 (vav guanine nucleotide exchange factor 2)
- Klf2 (Kruppel-like transcription factor 2 (lung))
- Tbx1 (T-box 1)
- Hhex (hematopoietically expressed homeobox)
- Calcrl (calcitonin receptor-like)
- Parva (parvin, alpha)
- Mirc32
- Zfand5 (zinc finger, AN1-type domain 5)
- Ada (adenosine deaminase)
- Bach1 (BTB and CNC homology 1, basic leucine zipper transcription factor 1)
- Cald1 (caldesmon 1)
- Nup35 (nucleoporin 35)
- Rapgef1 (Rap guanine nucleotide exchange factor (GEF) 1)
- Cxcr4 (C-X-C motif chemokine receptor 4)
- Gulo (gulonolactone (L-) oxidase)
- Igf2bp1 (insulin-like growth factor 2 mRNA binding protein 1)
- Adam19 (ADAM metallopeptidase domain 19)
- Plekha1 (pleckstrin homology domain containing A1)
- Pdgfb (platelet derived growth factor subunit B)
- Serpind1 (serine (or cysteine) peptidase inhibitor, clade D, member 1)
- Esr2 (estrogen receptor 2 (beta))
- S1pr1 (sphingosine-1-phosphate receptor 1)
- Ntf3 (neurotrophin 3)
- Adora2a (adenosine A2a receptor)
- Ren1 (renin 1 structural)
- Mgp (matrix Gla protein)
- Pdx1 (pancreatic and duodenal homeobox 1)
- Clmp (CXADR-like membrane protein)
- Thsd4 (thrombospondin, type I, domain containing 4)
- Prkcd (protein kinase C, delta)
- Gata3 (GATA binding protein 3)
- Cyp51 (cytochrome P450, family 51)
- Agtr2 (angiotensin II receptor, type 2)
- Igsf3 (immunoglobulin superfamily, member 3)
- Lmna (lamin A)
- Efemp2 (epidermal growth factor-containing fibulin-like extracellular matrix protein 2)
- Myocd (myocardin)
- Ltbp1 (latent transforming growth factor beta binding protein 1)
- Gli2 (GLI-Kruppel family member GLI2)
- Nppa (natriuretic peptide type A)
- Dll4 (delta like canonical Notch ligand 4)
- Lox (lysyl oxidase)
- Foxm1 (forkhead box M1)
- Ano1 (anoctamin 1, calcium activated chloride channel)
- Mir145a (microRNA 145a)
- Cxcl12 (C-X-C motif chemokine ligand 12)
- Acvrl1 (activin A receptor, type II-like 1)
- Mrtfb (myocardin related transcription factor B)
- Fendrr (Foxf1 adjacent non-coding developmental regulatory RNA)
- Lpar4 (lysophosphatidic acid receptor 4)
- Foxf2 (forkhead box F2)
- Bmp4 (bone morphogenetic protein 4)
- Rock1 (Rho-associated coiled-coil containing protein kinase 1)
- Htr3a (5-hydroxytryptamine (serotonin) receptor 3A)
- Pgr (progesterone receptor)
- Smad5 (SMAD family member 5)
- Trp63 (transformation related protein 63)
- Ccm2 (cerebral cavernous malformation 2)
- Col3a1 (collagen, type III, alpha 1)
- Map3k7 (mitogen-activated protein kinase kinase kinase 7)
- Abcc9 (ATP-binding cassette, sub-family C member 9)
- Idua (iduronidase, alpha-L)
- Tmsb4x (thymosin, beta 4, X chromosome)
- Pdc (phosducin)
- Gt(ROSA)26Sor (gene trap ROSA 26, Philippe Soriano)
